FMN reductase (NADPH) activity
Schizosaccharomyces pombe, Gene Ontology annotations

Catalysis of the reaction: FMNH2 + NADP+ = FMN + NADPH + 2 H+.

Identifier: GO:0052873
Synonyms: NADPH dehydrogenase (FMN) activity
Parent terms: is a FMN reductase [NAD(P)H] activity
Aspect: molecular function
Evidence codes: IEA electronic annotation; ISS sequence or structural similarity

Genes annotated directly (1):
- SPOM_SPCC4B3.06C (NADPH-dependent FMN reductase): enables, ISS; IEA
